TCP14 (AT3G47620)
Arabidopsis thaliana, AGRIS AtRegNet

Confirmed direct targets, PMID 25533953 (1):
CCoAOMT1
